Organism: Saccharomyces cerevisiae S288C
Source: Gene Ontology annotations
Aspect: cellular component
Evidence codes: IBA biological aspect of ancestor; IDA direct assay; IPI physical interaction

Genes annotated directly (3):
- RIF1 (DNA-binding protein RIF1): part of, IPI PMID:23746845; IPI with RAP1 PMID:23746845
- RAP1 (DNA-binding transcription factor RAP1): part of, IDA PMID:23746845; IPI PMID:23746845; IBA
- RIF2 (Rif2p): part of, IPI PMID:23746845; IPI with RAP1 PMID:23746845

GO term: shelterin complex
A nuclear telomere cap complex that is formed by the association of telomeric ssDNA- and dsDNA-binding proteins with telomeric DNA, and is involved in telomere protection and recruitment of telomerase. The complex is known to contain TERF1, TERF2, POT1, RAP1, TINF2 and ACD in mammalian cells, and Pot1, Tpz1, Rap1, Rif1, Rif2 and Taz1 in Saccharomyces. Taz1 and Rap1 (or their mammalian equivalents) form a dsDNA-binding subcomplex, Pot1 and Tpz1 form an ssDNA-binding subcomplex, and the two subcomplexes are bridged by Poz1, which acts as an effector molecule along with Ccq1.
Identifier: GO:0070187
Synonyms: Pot1 complex; Pot1-Tpz1 complex; telosome
Parent terms: is a nuclear telomere cap complex
